GO term: glucokinase activity
Species: Canis lupus familiaris
Database: Gene Ontology annotations
Description: Catalysis of the reaction: ATP + D-glucose = ADP + D-glucose-6-phosphate.
Identifier: GO:0004340
Parent terms: is a hexokinase activity
Aspect: molecular function
Evidence codes: IBA biological aspect of ancestor; IEA electronic annotation

Genes annotated directly (1):
- GCK (glucokinase): enables, IEA

Genes annotated directly: enables, IBA; IEA (4):
HK1, HK2, HK3, HKDC1
